Organism: Sus scrofa
Source: Gene Ontology annotations
Aspect: cellular component
Evidence codes: IEA electronic annotation

Genes annotated directly (3):
- DLST (dihydrolipoamide S-succinyltransferase): part of, IEA
- DLD: part of, IEA
- DHTKD1: part of, IEA

GO term: oxoadipate dehydrogenase complex
A multi-enzyme complex that catalyzes the oxidative decarboxylation of 2-oxoadipate to glutaryl-CoA, thereby acting in the final step of lysine and tryptophan catabolism in mitochondria. The complex comprises multiple copies of three enzymes referred to as E1, E2 and E3: 2-oxoadipate dehydrogenase (E1), dihydrolipoamide S-glutaryltransferase (E2) and dihydrolipoamide dehydrogenase (E3).
Identifier: GO:0160167
Synonyms: OADHC
Parent terms: is a alpha-ketoacid dehydrogenase complex; is a transferase complex
